Category: Trafficking: ER/Golgi: COP II
Species: Caenorhabditis elegans
Database: WormCat

Genes (11):
sec-23, sar-1, sec-24.2, sec-16A.1, tfg-1, nbet-1, sec-12, sec-24.1, uso-1, sec-31, sec-22
